Organism: Homo sapiens
Source: miEAA, miRPathDB GO Biological process mature

microRNAs (8):
- hsa-miR-1-3p
- hsa-miR-128-3p
- hsa-miR-145-5p
- hsa-miR-206
- hsa-miR-3201
- hsa-miR-34a-3p
- hsa-miR-4791
- hsa-miR-9-5p

microRNA set: regulation of neuron projection regeneration
